Organism: Bos taurus
Source: Gene Ontology annotations
Aspect: biological process
Evidence codes: IBA biological aspect of ancestor

Genes annotated directly: involved in, IBA (10):
- A0A3Q1LZ14
- ABT1 (activator of basal transcription 1)
- F1MUM6
- FCF1 (FCF1 rRNA-processing protein)
- KRI1 (KRI1 homolog)
- POP1 (POP1 homolog, ribonuclease P/MRP subunit)
- RCL1 (RNA terminal phosphate cyclase like 1)
- RPP40 (ribonuclease P/MRP subunit p40)
- RPS21 (ribosomal protein S21)
- RRS1 (ribosome biogenesis regulator 1 homolog)

GO term: endonucleolytic cleavage in ITS1 to separate SSU-rRNA from 5.8S rRNA and LSU-rRNA from tricistronic rRNA transcript (SSU-rRNA, 5.8S rRNA, LSU-rRNA)
Endonucleolytic cleavage between the SSU-rRNA and the 5.8S rRNA of an rRNA molecule originally produced as a tricistronic rRNA transcript that contained the Small SubUnit (SSU) rRNA, the 5.8S rRNA, and the Large SubUnit (LSU) rRNA, in that order, from 5' to 3' along the primary transcript.
Identifier: GO:0000447
Parent terms: is a endonucleolytic cleavage of tricistronic rRNA transcript (SSU-rRNA, 5.8S rRNA, LSU-rRNA); part of maturation of SSU-rRNA from tricistronic rRNA transcript (SSU-rRNA, 5.8S rRNA, LSU-rRNA); part of maturation of 5.8S rRNA from tricistronic rRNA transcript (SSU-rRNA, 5.8S rRNA, LSU-rRNA)
